Organism: Saccharomyces cerevisiae S288C
Source: Saccharomyces Genome Database phenotype annotations

Genes whose perturbation gives this phenotype (8):
- ARP4 (Arp4p): conditional, heterozygous diploid, permissive temperature (28°C) | hydrogen peroxide (1mM), significant reduction in superoxide anion levels in the presence of oxidative stress in the heterozy PMID:36078161
- TLD1 (triglyceride-associated lipolysis regulator TLD1): overexpression, classical genetics, amphotericin B (0.3µg/ml), reduced superoxide accumulation relative to wt in AmB treated cells PMID:32295440; overexpression, classical genetics, hydrogen peroxide (3mM), reduced superoxide accumulation relative to wt in H2O2 treated cells PMID:32295440
- TOR1 (phosphatidylinositol kinase-related protein kinase TOR1): null, classical genetics PMID:21076178
- CTA1 (catalase A): null, classical genetics PMID:21076178
- SCH9 (serine/threonine protein kinase SCH9): null, classical genetics PMID:21076178
- ISC1 (inositol phosphosphingolipid phospholipase): null, classical genetics PMID:29496584
- CTT1 (catalase T): null, classical genetics PMID:21076178
- HHO1 (histone H1): null, heterozygous diploid, hydrogen peroxide (1mM), significant reduction in superoxide anion levels in the presence of oxidative stress in the heterozy PMID:36078161

Phenotype: chemical compound accumulation: decreased (superoxide)
Parent terms: is a chemical compound accumulation: decreased
